# GO0015035 protein disulfide oxidoreductase activity

Organism: Homo sapiens
Source: miEAA, miRWalk GO mature

microRNAs (44):
- hsa-let-7a-5p
- hsa-let-7b-5p
- hsa-let-7c-5p
- hsa-let-7e-5p
- hsa-miR-1-3p
- hsa-miR-103a-3p
- hsa-miR-124-3p
- hsa-miR-128-3p
- hsa-miR-1301-3p
- hsa-miR-1304-5p
- hsa-miR-149-5p
- hsa-miR-155-5p
- hsa-miR-16-5p
- hsa-miR-183-5p
- hsa-miR-186-5p
- hsa-miR-18a-3p
- hsa-miR-18a-5p
- hsa-miR-1909-3p
- hsa-miR-193b-3p
- hsa-miR-196a-5p
- hsa-miR-196b-5p
- hsa-miR-210-3p
- hsa-miR-222-3p
- hsa-miR-26a-5p
- hsa-miR-26b-5p
- hsa-miR-296-3p
- hsa-miR-30a-5p
- hsa-miR-30c-2-3p
- hsa-miR-31-5p
- hsa-miR-32-5p
- hsa-miR-335-5p
- hsa-miR-34a-5p
- hsa-miR-375-3p
- hsa-miR-425-5p
- hsa-miR-484
- hsa-miR-504-5p
- hsa-miR-505-5p
- hsa-miR-590-3p
- hsa-miR-615-3p
- hsa-miR-7-5p
- hsa-miR-877-3p
- hsa-miR-877-5p
- hsa-miR-92a-3p
- hsa-miR-93-5p
